# mevalonate kinase deficiency

Organism: Homo sapiens
Source: GenCC gene-disease validity submissions

Genes (1):
- MVK (mevalonate kinase): definitive (autosomal recessive, ClinGen) PMID:10369261 PMID:11313769

Identifier: MONDO:0017708
